# UM-RC-3

Organism: Homo sapiens
Source: Enrichr library DepMap CRISPR GeneDependency CellLines 2023
Set type: genes whose CRISPR knockout reduces the fitness of a cancer cell line
Resource: https://depmap.org/

Genes (345):
FAM229A, EEFSEC, DNAJB12, ZNF236, UBA5, ELOA, FRS2, EARS2, TAF1D, GATAD2A, CRYGD, ANKRD49, SCGB1D1, EMC2, H2BC3, SLC6A8, MYO1A, KNTC1, RAB6A, RPP25L, EHMT2, EPC2, CCDC137, POC1A, EFR3A,
H4C5, C1D, PMVK, METTL15, AMBRA1, MRPS17, NAA35, XYLT2, MRPL15, TFAP4, SRD5A3, FAM25A, POLR1G, SLC16A5, RGP1, PPP6C, TXNRD1, MT2A, NCDN, HNF1B, PPP6R3, PDCD5, PDCD6, TCERG1, ITGAV,
NSMCE2, LRRC37A3, HARS2, BCL10, SIGLEC11, BRAP, UFC1, ADRM1, PPP1CC, WDR89, GMNN, NDUFA5, OR2T27, TNPO1, ZNF428, MRPL11, ADAT3, H2AC8, KRT33A, WDR73, TUBE1, BRD2, RPIA, KLF16, DCPS,
CCL26, TMEM82, GFM1, B3GAT3, IFT140, AASDHPPT, ZNF638, EXT2, THAP12, NUTM2A, H3-3B, CDH15, SSBP1, MYCBPAP, AARS2, IMPDH1, RNASEH2C, PSTK, MRM1, HNRNPA1, CAND1, KIFC1, UBE2T, C11orf91, KRTAP4-3,
MRPL13, C1QTNF9B, YTHDF2, DNAJC19, RTTN, ENO1, TSPYL5, DSCC1, GPI, CDK6, NCOA4, ANXA8L1, B3GNT4, RARS2, FOSL1, TWNK, MRPL24, RFWD3, UNC50, HEMK2, THOC6, DAZAP1, PLEKHM1, NPEPPS, AQP7,
CNN2, EMC4, C9orf78, MXRA7, MRPS31, OR2T5, TYRO3, TRMT10C, TAF13, PTCD1, IFITM2, TIPRL, H4C4, ZFC3H1, TNNT2, FAM50A, HNRNPA2B1, ANKRD11, DDX31, NACA2, EIF4EBP2, MSL1, QRSL1, ARID2, UFL1,
TRIM28, MDM2, DYNC1LI1, NSUN4, NDE1, EEF1E1, TAF5L, UFM1, FASN, INTS10, TADA2A, GTSE1, GATB, MRPS35, TACC3, ERCC4, MT1F, PTTG1, EMC1, MIMS1, EPOP, MLX, MRPS18B, PPA2, PARD6B,
SPTLC2, HSPA14, BRIP1, HEATR3, RBM10, METTL1, TSLIG3B, OR1E2, SOWAHC, COG6, ARHGEF5, POLE3, GATC, MRPS6, NFE2L3, RAB7A, OXSM, RELA, PDLIM7, MTF1, CSNK1D, RHOH, HUS1, KRTAP5-1, DHX30,
CENPP, JMJD6, FGFR1, VPS53, MRPL23, RTRAF, EXOC8, FOXK1, ZFP36L1, HSD17B10, H2AC7, PAX8, NPB, PHF12, XRCC2, NME2, UAP1, CCNC, DPY19L2, PTGES3, RBM34, CIT, AQP12B, UBIAD1, GPR17,
DNAJC21, SSBP3, CHTF8, MPHOSPH6, CAD, INTS15, MRPS25, NR2F2, FKBP1A, MEIS3, HAPSTR1, TEN1, IQCC, PPP2R2A, ANKRD53, PRORP, TRNAU1AP, PEF1, FCHO2, XXYLT1, HMGN1, LARS2, VOPP1, DCAF15, CNOT2,
STN1, POLG, ORC3, DLGAP5, MRPL19, COG2, SEPHS2, MRPL28, PDCL, CD2BP2, FANCI, BRAT1, SPTSSA, ASH2L, ACD, DNAJA1, MRPL40, MTA2, KRTAP5-3, DICER1, ADAM11, CORO1C, STAMBP, ARNT, KMT2A,
GET4, LST1, KIAA2013, C17orf58, RNASEH2A, RSAD1, ACACA, MRPS7, ENPP7, WAPL, CUL2, MRPL16, RMI2, HCFC1R1, VPS52, FAF2, POM121, CTAGE9, H1-2, WWTR1, KIF2C, AIFM1, SEPSECS, TRAPPC13, HCN2,
FARS2, PTBP1, PSMG1, GOLGA8R, CALML6, KATNB1, CAMLG, CXCL1, ARPP19, FRG2C, LSM12, EPAS1, KIF18B, NCOA6, CHD1, ZNRD2, SLC25A28, SP2, NARS2, SLC35B2, COIL, SLC38A2, CD3D, PLEC, XRCC1,
MALL, SFTA2, VPS36, MRPS2, BICDL2, MRPL20, PNKP, EMC6, CHTF18, GET1, ICE2, WDR4, PAXIP1, ODR4, COMTD1, WARS2, ALG10B, HSF1, NR2C2AP, SUZ12
